Organism: Homo sapiens
Source: Enrichr library DisGeNET
Set type: genes associated with a disease
Resource: https://www.disgenet.org

Genes (268):
ABCC6 ACOX1 ADAMTS18 ADAMTS2 ADGRV1 ADORA2A AGBL5 AGK AKT1 ALDH18A1 ALDH3A2 APC APLP2 APOE ARCN1 ARID1B ASXL1 ATAD3A ATP6V0A2 B3GALNT2 B3GLCT BCAP31 BFSP2 BMP2 BMP3
BMP4 BRAF C12orf57 CACNA1F CANT1 CASK CBS CCDC91 CDC45 CDKL2 CFH CFI CHD7 CHM CHMP1A CHRM2 CHRM3 CHST14 CLDN16 CLDN19 COL11A1 COL11A2 COL18A1 COL1A1 COL2A1
COL4A3 COL4A4 COL4A5 COL5A1 COL5A2 COL8A1 COL9A1 COL9A2 COL9A3 CRYAA CRYBA4 CRYBB1 CRYBB2 CRYGC CRYGD CTNND2 CTSH DAG1 DEAF1 DKK1 DNAH9 DNALI1 DPYD DYNLT3 EIF2S3
EMC1 ENPP1 EPHA2 ESR1 FBN1 FBN2 FGF10 FKBP14 FKRP FKTN FLII FZD5 GC GJA1 GJA8 GJC2 GJD2 GMPPB GNPTG GOSR1 GPR179 GRIA4 GRM6 GSTO1 HDAC8
HGF HSPG2 IFIH1 IFIT1 IFT122 IGF1 IGF1R IL27 IQSEC2 IRX5 JAG1 KCNH1 KCNQ5 KCNV2 KDM5C KIF11 KMT2A KRAS LAMA1 LAMA2 LAMA5 LAMB2 LARGE1 LRIT3 LRP1
LRP2 LRPAP1 LTBP2 LUM LYPLAL1 MAF MAGEL2 MAP2K1 MAP2K2 MAPRE3 MBD5 MIR184 MIR328 MMP1 MMP10 MMP11 MMP2 MMP3 MMP8 MMP9 MYH11 MYO5A MYO7A MYOC MYP1
MYP10 MYP12 MYP15 MYP2 MYP3 MYP7 NDE1 NDUFB11 NIPBL NONO NSD1 NT5C2 NYX OAT OPN1LW OPN1MW OPTN OTC P3H2 PACS1 PAX2 PAX5 PAX6 PCYT1A PDZD7
PIK3CA PIK3R1 PLOD1 PLOD3 PLXNA2 PNPLA2 POGZ POLR3A POLR3B POMGNT1 POMT1 POMT2 PPFIA2 PPP1R12C PPP2R5D PRDM5 PRIMPOL PRSS56 PSMC1 PSMD10 PTEN PTPN11 RAD21 RAI1 RASGRF1
RBFOX1 RDH5 RECQL4 RMRP RP1 RP2 RPGR RSRC2 SCO2 SERPINF1 SERPINI2 SETD5 SFRP1 SHISA6 SIRPA SIX6 SKI SLC25A4 SLC30A10 SLC39A5 SLITRK6 SMARCAL1 SMC1A SMC3 SNTB1
SOX2 SOX5 TCF4 TEAD1 TEX28 TFAP2A TGFB1 TGFB2 THOC1 THOC6 TIMM8A TIMP2 TIMP3 TMED5 TRAPPC11 TRNT1 TRPM1 TUB TULP1 TWIST2 TYR UBE3A UBE3B UCHL1 UNC5D
USH2A USP9X VCAN VDR VEGFA VIPR2 VPS13B WAC WDR19 WHRN WNT2B WNT7B YME1L1 ZC3H11A ZEB2 ZMAT4 ZNF408 ZNF469

Gene list: Myopia
